MEOX1
Homo sapiens, Harmonizome dataset Pathway Commons Protein-Protein Interactions

mesenchyme homeobox 1. This gene encodes a member of a subfamily of non-clustered, diverged, antennapedia-like homeobox-containing genes. The encoded protein may play a role in the molecular signaling network regulating somite development. Alternatively spliced transcript variants encoding different isoforms have been described. [provided by RefSeq, Jul 2008] (NCBI Entrez Gene Database, 4222)

Link: http://www.ncbi.nlm.nih.gov/gene/4222
Set type: interacting protein
Association: protein-protein associations from low-throughput or high-throughput protein-protein interaction data
Measurement: association by data aggregation

Genes (9):
- APP (amyloid beta precursor protein)
- CYFIP1 (cytoplasmic FMR1 interacting protein 1)
- FMR1 (fragile X messenger ribonucleoprotein 1)
- HTT (huntingtin)
- MVP (major vault protein)
- PAX1 (paired box 1)
- PAX3 (paired box 3)
- PRKN (parkin RBR E3 ubiquitin protein ligase)
- SOX10 (SRY-box transcription factor 10)
